Organism: Mus musculus
Source: Alliance of Genome Resources curated wild-type expression
Aspect: anatomical structure

Genes expressed here (8):
- Acta2 (actin alpha 2, smooth muscle, aorta): (TS28, immunohistochemistry) PMID:29181608
- Itln1 (intelectin 1 (galactofuranose binding)): (TS28, immunohistochemistry) PMID:15222482
- Krt13 (keratin 13): (TS28, immunohistochemistry) PMID:29181608
- Krt18 (keratin 18): (TS28, immunohistochemistry) PMID:29181608
- Krt4 (keratin 4): (TS28, immunohistochemistry) PMID:29181608
- Krt5 (keratin 5): (TS28, immunohistochemistry) PMID:29181608
- Mki67 (antigen identified by monoclonal antibody Ki 67): (TS28, immunohistochemistry) PMID:29181608
- Slc1a4 (solute carrier family 1 (glutamate/neutral amino acid transporter), member 4): (TS28, immunohistochemistry) PMID:15631009

Structure: parotid gland acinus
Identifier: EMAPA:37933
Parent terms: part of parotid gland
